Organism: Rattus norvegicus
Source: Gene Ontology annotations
Aspect: biological process
Evidence codes: IDA direct assay

Genes annotated directly (3):
- Tlr2 (toll-like receptor 2): involved in, IDA PMID:16973131
- Tlr6 (toll-like receptor 6): involved in, IDA PMID:16973131
- Tlr1 (toll-like receptor 1): involved in, IDA PMID:16973131

Further genes annotated to more specific terms (11):
- Mir19a (microRNA 19a)
- Tlr10 (toll like receptor 10)
- Cd36 (CD36 molecule)
- Mir19b1 (microRNA 19b-1)
- Cd14 (CD14 molecule)
- Mir19b2 (microRNA 19b-2)
- Tirap (TIR domain containing adaptor protein)
- Ssc5d (scavenger receptor cysteine rich family member with 5 domains)
- LOC134486712 (platelet glycoprotein 4-like)
- Cd36l1 (CD36 molecule like 1)
- Mir105 (microRNA 105)

GO term: response to bacterial lipoprotein
Any process that results in a change in state or activity of an organism (in terms of movement, secretion, enzyme production, gene expression, etc.) as a result of a bacterial lipoprotein stimulus.
Identifier: GO:0032493
Parent terms: is a response to molecule of bacterial origin
Child terms with annotated genes: detection of bacterial lipoprotein (4); response to bacterial lipopeptide (13); cellular response to bacterial lipoprotein (13)
